# CD8+ Central Memory T 2 CL0000909

Organism: Homo sapiens
Source: Enrichr library Azimuth Cell Types 2021
Set type: marker genes of a cell type
Resource: https://azimuth.hubmapconsortium.org/

Genes (10):
- GATA3 (GATA binding protein 3)
- C1orf162 (chromosome 1 open reading frame 162)
- CD8B (CD8 subunit beta)
- INPP4B (inositol polyphosphate-4-phosphatase type II B)
- KRT1 (keratin 1)
- CD8A (CD8 subunit alpha)
- IL7R (interleukin 7 receptor)
- LTB (lymphotoxin beta)
- CTSW (cathepsin W)
- YBX3 (Y-box binding protein 3)
